# methylisocitrate lyase activity

Organism: Pseudomonas aeruginosa PAO1
Source: Gene Ontology annotations
Aspect: molecular function
Evidence codes: IBA biological aspect of ancestor; IEA electronic annotation

Catalysis of the reaction: (2S,3R)-3-hydroxybutane-1,2,3-tricarboxylate = pyruvate + succinate.

Genes annotated directly (2):
- prpB (2-methylisocitrate lyase): enables, IEA; IBA
- PA4872 (hypothetical protein): enables, IBA

Identifier: GO:0046421
Synonyms: 2-methylisocitrate lyase activity
Parent terms: is a oxo-acid-lyase activity
